Compound: 1-(3-Chlorophenyl)piperazine
Species: Homo sapiens
Database: DSigDB
Evidence: PubChem bioassay activity

Targets (8):
- HTR2A (5-hydroxytryptamine receptor 2A)
- THRB (thyroid hormone receptor beta): Potency 8.9125 uM; Potency 28.1838 uM
- CYP1A2 (cytochrome P450 family 1 subfamily A member 2)
- HTR1D (5-hydroxytryptamine receptor 1D)
- HTR1E (5-hydroxytryptamine receptor 1E)
- CYP2D6 (cytochrome P450 family 2 subfamily D member 6 (gene/pseudogene)): Potency 3.9811 uM; Potency 25.1189 uM
- HTR2B (5-hydroxytryptamine receptor 2B)
- HTR2C (5-hydroxytryptamine receptor 2C)
